ZNF324B (zinc finger protein 324B)
Homo sapiens, ChEA3 tissue library, lung

Content: genes co-expressed with the factor in samples of this tissue

Co-expressed genes (300):
RPS21P8, DUSP29, RP11-540D14.8, CTD-2554C21.1, UST, ABCB5, ARL5AP2, RP1-261G23.4, RFESD, SNHG32, HBZ, RP1-144C9.2, C16orf90, CYP2T3P, ZNF123P, RP11-701H24.9, FAM166AP3, H2BC6, TRO, RP11-481N16.1, C10orf62, SETP5, KATNBL1P3, CICP8, RANBP1,
AD000671.6, FBXL13, NPM1P14, GNL3, ZNF628, AC104389.1, SCUBE2, RP11-216L13.17, PHB2, RP11-195F19.5, RPL21, TMEM52, DUSP15, H2BP2, CSKMT, C2CD4B, HNRNPA1P66, DLEC1P1, MAGED4, AHSP, MYADML2, CCAR1, AC003002.6, CTD-2207O23.10, UBAP2,
SLC9A5, ASCL5, OR13E1P, SLC25A6P2, DKC1, ZAR1, U91328.2, RP11-2G17.1, C19orf48P, H2AC17, CBY3, LNP1, CHRNA6, USP43, NOP56, C12orf57, WDR74, BRWD1P3, CTD-2006C1.13, RP11-1K3.1, RABGGTB, SMIM11B, RP11-729L2.2, RPL23A, SSR4P1,
NOP58, CHUK, DNAJB12, CTD-2290P7.1, RP11-211G3.2, TPTE2P5, RBMX, H3C6, PMS2P2, TTLL13, TMUB2, ZNF75A, QRICH1, RBM14-RBM4, HSPA13, SPATA31H1, SCAND3, DDX39B, IWS1, RACK1, SPPL2B, RP11-435I10.5, CICP22, WRAP53, CH17-262O2.2,
RP11-566F5.2, MARK3P1, AL022578.1, NUDT4B, NUDT4P2, NAP1L5, WBP1, EIF4A2, RP11-385M4.3, EIF4E2P1, HMGB3P24, RP11-561C5.4, RPL17, CTD-2192J16.24, TMEM107, ZNF227, PRDM11, GABARAPL3, ZNF586, CCDC134, KLHL2P1, SKIC3, NDUFS7, TAS2R40, CCNK,
NKX2-3, TTC23, BIN3, RP11-342L8.2, ZNF566, HIGD2B, C19orf44, ATP5MK, RP5-966M1.7, TMC5, RP11-98J23.2, RP11-293B20.2, TAF1D, H2BC8, DUX4L35, AC037459.4, RSL24D1P1, H2AC8, RP11-720N19.1, CMTM4, PROCA1, OXCT2P1, IGKV2D-24, ZNF540, RGP1,
RHOQP2, RGS9BP, EIF4A1, MRPL55, ECHDC3, CYB5D2, RP11-113A11.1, METTL1, C19orf81, SLU7, SNHG33, CH17-140K24.5, UNC119B, ZBED8, RP11-717K11.2, FASTKD4, RP11-342F17.2, INHBC, GTF2IP3, PKMP3, RP11-91K8.4, ASXL2, KRT1, CTD-3105H18.16, IGHV4-28,
AC069368.3, IGHV3OR16-10, H2BC12L, METTL14, ZC3H11B, RP11-507K13.4, ZSCAN23, RPL32, CH17-270A2.2, FDXACB1, CCDC71, TIGD6, CTD-2410N18.5, RP1-47A17.1, HOXA2, AC097713.5, IL17D, CHCHD4P5, LIN37, GSTCD, SLC32A1, RP11-302M6.4, PMS2CL, SUGP1, ABCF3,
STAG3L1, RNF31, LHX6, PDCD11, ING1, RPS8, IP6K2, RP1-34B20.21, ETV2, DBP, PCSK4, TEPSIN, USP31, H2BC18, TMED10P1, CSRNP2, RP11-863K10.4, RPL3, HES7, H3C11, H2BC10, PDGFRL, BLTP2, RPL4, IER5L,
RP11-1198D22.1, ZNF214, H2BC15, STMN1P1, ARHGAP11B, AC004980.7, RP11-229P13.27, ZNF79, CTB-78O21.1, ZBTB17, POM121L14P, RP11-293A21.2, HELZ2, RGS7BP, BLTP3A, FSD2, SDR42E2, RNF223, ADCY9, ATRIP, BOLA1, B9D1, TEC, H2AC12, UBE4B,
CEP83, SMG8, SP7, SPMIP8, TOP1, RP11-262H14.5, TEX22, DCAF1, MDS2, TNFSF9, PELO, ATP11C, EXOSC2, NAT2, EP400P1, PRCC, GUCA1A, HSD17B7P2, PMEL, PDCD5P1, C22orf23, ZBED4, CASTOR2, CHST10, ST20-MTHFS,
ANAPC1, LRRC37A17P, NRN1L, LRRC45, SBNO1, AGBL3, CDC5L, RP13-582O9.6, RNF25, CAD, CTAGE12P, GPHRA, PMS2P7, HPS6, CATSPER4, AGAP1, H1-5, C2orf42, KBTBD11-OT1, ADRB2, RHOT1P1, PANK2, AMIGO3, GCN1, WDR36
